# TRAMP complex

Organism: Xenopus laevis
Source: Gene Ontology annotations
Aspect: cellular component
Evidence codes: IEA electronic annotation

A multiprotein complex having distributive polyadenylation activity of a variety of RNA substrates including hypomodified and incorrectly folded tRNAs, pre-snRNAs, pre-snoRNAs, incorrectly spliced or processed pre-mRNAs, cryptic unstable transcripts (CUTs), pre-rRNAs and rRNA fragments released as part of rRNA processing. In S. cerevisiae, the complex consists of either Pap2 (also known as Trf4) or Trf5, Air1 or Air2, and Mtr4, and is involved in RNA 3'-end processing and in RNA surveillance and quality control.

Genes annotated directly (2):
- mtrex.S (Mtr4 exosome RNA helicase S homeolog): part of, IEA
- mtrex.L (Mtr4 exosome RNA helicase L homeolog): part of, IEA

Identifier: GO:0031499
Parent terms: is a nuclear protein-containing complex
